Organism: Homo sapiens
Source: Harmonizome dataset HuGE Navigator Gene-Phenotype Associations
Set type: phenotype
Association: gene-phenotype associations by automated GWAS curation
Measurement: genetic association by text-mining

Genes (45):
BIRC5, GSTA4, ERCC2, GSTM1, CYP1A1, GSTM3, CYP2C18, CYP1B1, HMOX1, TP53, GSTA2, CYP1A2, MTHFR, GSTP1, ADH1B, CYP2C19, ADAMTS2, MMP14, EPHX1, GSTT2, XRCC3, BAP1, TERT, NAT1, XRCC1,
ABCG2, SOD2, CEP350, SLC7A14, CYP2A6, PDGFRB, PVT1, ETV1, COMT, KRAS, OGG1, GSTT1, ALDH2, NF2, MGMT, CYP2E1, MSLN, EGFR, NAT2, THRB

Gene list: Pleural Neoplasms
